Gene set: monosaccharide transport (GO:0015749)
Species: Saccharomyces cerevisiae
Database: YeastEnrichr library GO Biological Process 2018
Set type: genes annotated to a Gene Ontology biological process

Genes (14):
HXT10 HXT11 HXT13 HXT14 HXT15 HXT16 HXT17 HXT3 HXT4 HXT5 HXT6 HXT7 HXT8 HXT9
